Structure: mushroom body spur
Species: Drosophila melanogaster
Database: Alliance of Genome Resources curated wild-type expression
Description: Synaptic neuropil domain that is a small protrusion, lateral to the anterior end of the pedunculus.
Identifier: FBbt:00045010
Synonyms: heel of mushroom body; mushroom body heel; SPU
Parent terms: is a synaptic neuropil domain; is a mushroom body neuropil subdivision
Child terms with annotated genes: spur of larval mushroom body (4); spur of adult mushroom body (4)

Genes expressed here (15):
- 14-3-3zeta (14-3-3zeta): (adult stage, immunohistochemistry) PMID:10454371
- dlp (dally-like): (adult stage, in situ reporter)
- Dop1R2 (Dopamine 1-like receptor 2): (adult stage, immunohistochemistry) PMID:10454371
- drk (downstream of receptor kinase): (adult stage, immunohistochemistry) PMID:10454371
- Eaat2 (Excitatory amino acid transporter 2): (adult stage, in situ reporter) PMID:21484805
- Fas2 (Fasciclin 2): (adult stage, immunohistochemistry) PMID:10454371
- kra (krasavietz): (adult stage, in situ reporter) PMID:21414896
- Oamb (Octopamine receptor in mushroom bodies): (adult stage, immunohistochemistry) PMID:10454371
- Pdcd4 (Programmed cell death 4): (adult stage, in situ reporter)
- Pka-C1 (Protein kinase, cAMP-dependent, catalytic subunit 1): (adult stage, immunohistochemistry) PMID:10454371
- Pka-R2 (Protein kinase, cAMP-dependent, regulatory subunit type 2): (adult stage, immunohistochemistry) PMID:10454371
- ple (pale): (adult stage, in situ reporter) PMID:18205208
- rut (rutabaga): (adult stage, immunohistochemistry) PMID:10454371
- Tdc2 (Tyrosine decarboxylase 2): (adult stage, in situ reporter) PMID:23103875
- VGlut (Vesicular glutamate transporter): (wandering third instar larval stage, immunohistochemistry) PMID:18302156; (adult stage, immunohistochemistry) PMID:18302156; 2 more

Further genes annotated to more specific terms (4):
ChAT, dlg1, Eaat1, Gs2
